Organism: Homo sapiens
Source: CellMarker 2.0
Tissue: Undefined
Condition: Medulloblastoma

Marker genes (1):
- PROM1 (prominin 1): reported as CD133; review (PMID 21125672)

Cell type: Cancer stem cell, Undefined, Medulloblastoma
Papers: Cancer stem cells: problems for therapy?. The Journal of pathology 2010 (PMID 21125672)
